Organism: Caenorhabditis elegans
Source: WormEnrichr library Phenotypes WormBase 2018
Set type: genes associated with a phenotype

Genes (12):
mig-2, nck-1, rac-2, rac-3, sem-4, tni-1, unc-33, unc-44, unc-51, unc-71, unc-73, unc-76

Set: axon development variant WBPhenotype:0000880
